PI3K events in ERBB2 signaling
Rattus norvegicus, Reactome, Enrichment Map gene sets

Identifier: 10185907
Note: members projected from human orthologs

Genes (14):
Nrg2 Gab1 Btc Egfr Egf Erbb3 Grb2 Erbb4 Nrg3 Pik3r1 Pik3ca Ereg Hbegf Erbb2
